Organism: Homo sapiens
Source: Enrichr library PheWeb 2019
Set type: genes mapped to variants associated with a trait
Resource: http://pheweb.sph.umich.edu/

Genes (17):
C10orf126, CACNA1I, CASZ1, CIROZ, KCTD16, LINC02691, LMO3, MGST1, MIR646HG, PMCH, RP11-10A14.4, RP11-113D6.6, RPS19BP1, RPS6KA3, SAAL1, SCP2D1-AS1, SLC24A2

Set: Delirium due to conditions classified elsewhere
